Relations of Homo sapiens PPP1CC in curated interaction databases, through Pathway Commons

PPP1CC interacts with AAK1 (BioGRID) [PMID 36736316]; AATK (IntAct/BioGRID) [PMID 23080069, 25852190, 28065597, 35384245]; ABCE1 (BioGRID) [PMID 25659154]; ABRAXAS1 (BioGRID) [PMID 30344098]; ABT1 (BioGRID) [PMID 23080069]; ACAD8 (BioGRID) [PMID 23080069]; ACIN1 (BioGRID) [PMID 30344098]; ACTB (IntAct/BioGRID) [PMID 17683050, 21382349, 30344098]; ACTC1 (BioGRID) [PMID 30890647]; ACTG1 (IntAct/BioGRID) [PMID 21382349, 26496610]; ACTR3 (BioGRID) [PMID 30344098]; ADISSP (IntAct/BioGRID) [PMID 24366813, 26186194, 28330616, 28514442, 30344098, 33961781]; AHCTF1 (BioGRID) [PMID 30344098]; AKAP11 (BioGRID/HPRD) [PMID 10209101, 12147701]; AKAP13 (BioGRID) [PMID 30344098]; AKAP4 (IntAct) [PMID 27913189]; AKT1 (BioGRID) [PMID 17274640]; AMOTL1 (BioGRID) [PMID 30344098]; ANKRD42 (IntAct/BioGRID) [PMID 21382349]; ANLN (BioGRID) [PMID 30344098, 31586073]; AP2A1 (IntAct/BioGRID) [PMID 26496610]; APBB1 (BioGRID) [PMID 23531501]; APC (BioGRID) [PMID 30344098]; APIP (IntAct/BioGRID) [PMID 21382349]; APOBEC3B (IntAct/BioGRID) [PMID 26496610].
PPP1CC interacts with APP (BioGRID) [PMID 21832049, 23531501]; ARFGEF1 (IntAct/DIP) [PMID 17360629]; ARFGEF2 (IntAct/DIP) [PMID 17360629]; ARHGAP21 (BioGRID) [PMID 30344098]; ASH2L (IntAct/BioGRID) [PMID 21382349]; ASNSD1 (BioGRID) [PMID 30344098]; ASXL2 (BioGRID) [PMID 36180891]; ATAD3A (IntAct/BioGRID) [PMID 28330616]; ATF1 (BioGRID) [PMID 29884807]; ATG16L1 (BioGRID) [PMID 30196744]; ATM (IntAct/BioGRID) [PMID 17274640]; ATP5F1B (IntAct/BioGRID) [PMID 21382349]; AURKA (BioGRID/HPRD) [PMID 11551964, 30344098, 32989298]; AURKB (BioGRID) [PMID 31586073]; B4GAT1 (BioGRID) [PMID 23080069]; BABAM1 (BioGRID) [PMID 30344098]; BAG2 (BioGRID) [PMID 30344098]; BANF1 (BioGRID) [PMID 30344098]; BARD1 (BioGRID) [PMID 30344098]; BCL2 (IntAct/BioGRID) [PMID 17274640]; BCL2L1 (IntAct/BioGRID) [PMID 17274640]; BCLAF1 (BioGRID) [PMID 30344098]; BHLHE40 (IntAct) [PMID 23555304]; BIRC5 (IntAct/BioGRID) [PMID 17274640]; BMP2K (BioGRID) [PMID 36736316].
PPP1CC interacts with BMPR2 (BioGRID) [PMID 23080069]; BRCA1 (IntAct/BioGRID) [PMID 17511879, 30344098]; BRCC3 (BioGRID) [PMID 30344098]; BRD7 (BioGRID) [PMID 30940648]; BRIX1 (BioGRID) [PMID 30344098]; BTBD10 (BioGRID) [PMID 23080069]; C12orf57 (BioGRID) [PMID 30344098, 33961781]; C14orf180 (IntAct/BioGRID) [PMID 32296183]; C1QA (IntAct/BioGRID) [PMID 21382349, 23080069]; C9orf50 (IntAct/BioGRID) [PMID 21382349]; CALCOCO2 (BioGRID) [PMID 33545068]; CALD1 (BioGRID) [PMID 35271311]; CALML3 (IntAct/BioGRID) [PMID 26496610]; CAMSAP2 (BioGRID) [PMID 30344098]; CAMSAP3 (BioGRID) [PMID 30344098]; CAPZA1 (BioGRID) [PMID 30344098]; CAPZA2 (BioGRID) [PMID 30344098]; CAPZB (IntAct/BioGRID) [PMID 26496610, 35271311]; CASK (BioGRID) [PMID 30344098]; CBARP (IntAct/BioGRID) [PMID 28514442, 33961781]; CBLL1 (BioGRID) [PMID 30344098]; CCDC6 (BioGRID) [PMID 30344098]; CCDC61 (IntAct) [PMID 31789463]; CCDC85B (IntAct/BioGRID) [PMID 24366813, 26186194, 28330616, 28514442, 33961781]; CCDC85C (IntAct/BioGRID) [PMID 24366813, 26186194, 27880917, 28330616, 28514442, 33961781].
PPP1CC interacts with CCNB1 (BioGRID) [PMID 17274640]; CCND1 (IntAct/BioGRID) [PMID 17274640]; CCND3 (IntAct/BioGRID) [PMID 17274640]; CCNF (BioGRID) [PMID 36114006]; CCT2 (IntAct/BioGRID) [PMID 21382349]; CD247 (IntAct) [PMID 24502978]; CD2BP2 (IntAct/BioGRID) [PMID 25416956, 27880917, 28561026]; CD59 (BioGRID) [PMID 30344098]; CDC34 (IntAct/BioGRID) [PMID 17274640]; CDC73 (BioGRID) [PMID 30344098]; CDCA2 (IntAct/BioGRID) [PMID 24366813, 26186194, 27880917, 28330616, 28514442, 30344098 and 1 more]; CDK1 (IntAct/BioGRID) [PMID 17274640]; CDK12 (BioGRID) [PMID 30344098]; CDK2 (IntAct/BioGRID) [PMID 17274640]; CDK4 (IntAct) [PMID 17274640]; CDKL5 (BioGRID) [PMID 30344098]; CDKN1B (HPRD) [PMID 17274640]; CDKN2A (IntAct/BioGRID) [PMID 17274640]; CEBPZ (BioGRID) [PMID 30344098]; CEP126 (BioGRID) [PMID 23080069]; CEP63 (IntAct) [PMID 35709258]; CFTR (IntAct) [PMID 36012204]; CHD3 (BioGRID) [PMID 28977666]; CHD4 (BioGRID) [PMID 28977666]; CHMP4B (BioGRID) [PMID 31586073].
PPP1CC interacts with CHRNA7 (BioGRID) [PMID 30074282]; CHTOP (BioGRID) [PMID 30344098]; CIAO2B (BioGRID) [PMID 23891004]; CIC (BioGRID) [PMID 29844126]; CIT (BioGRID) [PMID 31586073]; CKB (BioGRID) [PMID 17683050]; CLEC16A (BioGRID) [PMID 36538041]; CLIC1 (IntAct/BioGRID) [PMID 26496610]; CLMN (BioGRID) [PMID 23080069]; CLOCK (BioGRID) [PMID 23555304]; CLTC (BioGRID) [PMID 23080069]; CNST (IntAct/BioGRID) [PMID 21382349, 23080069, 24366813, 26186194, 28514442, 30344098 and 1 more]; COL1A1 (BioGRID) [PMID 30344098]; COL1A2 (BioGRID) [PMID 30344098]; COPS5 (IntAct/BioGRID) [PMID 21145461, 21382349, 23080069]; CORO1C (IntAct/BioGRID) [PMID 26496610, 30344098]; COX8A (BioGRID) [PMID 34079125]; CPM (IntAct/BioGRID) [PMID 26496610]; CPSF6 (BioGRID) [PMID 35271311]; CREBBP (BioGRID) [PMID 30344098]; CSNK1A1 (BioGRID) [PMID 21382349]; CSNK1E (BioGRID) [PMID 23555304]; CSNK2B (IntAct/BioGRID) [PMID 23555304]; CSRNP1 (IntAct/BioGRID) [PMID 21382349, 23080069, 25416956, 33961781]; CSRNP2 (IntAct/BioGRID) [PMID 25416956, 26186194, 28514442, 29892012, 32296183, 33961781].
PPP1CC interacts with CTBP1 (IntAct) [PMID 31041561]; CTSL (IntAct/BioGRID) [PMID 21382349]; CUL1 (IntAct/BioGRID) [PMID 21145461]; CUL3 (BioGRID) [PMID 35563538]; CUL7 (BioGRID) [PMID 31343991]; CYFIP1 (IntAct/BioGRID) [PMID 21382349]; DACT1 (IntAct/BioGRID) [PMID 21382349]; DBN1 (IntAct/BioGRID) [PMID 26496610, 30344098]; DCAF7 (BioGRID) [PMID 30344098]; DDRGK1 (BioGRID) [PMID 32807901]; DDX17 (BioGRID) [PMID 30344098]; DDX21 (BioGRID) [PMID 30344098]; DDX24 (BioGRID) [PMID 35864588]; DDX28 (BioGRID) [PMID 30344098]; DDX3X (IntAct/BioGRID) [PMID 26496610]; DDX5 (BioGRID) [PMID 30344098]; DDX52 (BioGRID) [PMID 30344098]; DEAF1 (BioGRID) [PMID 23080069]; DELEC1 (BioGRID) [PMID 23555304]; DHX15 (BioGRID) [PMID 30344098]; DHX30 (BioGRID) [PMID 30344098]; DIRAS3 (BioGRID) [PMID 34079125]; DLG1 (BioGRID) [PMID 30344098]; DNAAF10 (IntAct/BioGRID) [PMID 24366813, 26186194, 26496610, 28330616, 28514442, 28561026 and 2 more]; DNAJA1 (BioGRID) [PMID 30344098].
PPP1CC interacts with DOT1L (BioGRID) [PMID 35850772]; DPY30 (BioGRID) [PMID 30344098]; DPYSL2 (BioGRID) [PMID 17683050]; DSN1 (IntAct/BioGRID) [PMID 26186194, 28514442, 30344098, 33961781]; DYNLT4 (IntAct/BioGRID) [PMID 21382349]; DYRK1A (BioGRID) [PMID 30344098]; DYRK4 (IntAct/BioGRID) [PMID 21382349]; EBNA1BP2 (BioGRID) [PMID 30344098]; ECT2 (BioGRID) [PMID 31586073]; EFTUD2 (BioGRID) [PMID 30344098]; EGLN3 (BioGRID) [PMID 26972000]; EIF2A (BioGRID) [PMID 17274640]; EIF2AK2 (IntAct/BioGRID/HPRD) [PMID 12138106, 21903422]; EIF2AK4 (IntAct/BioGRID) [PMID 26186194, 27880917, 28514442, 33961781]; EIF2S1 (IntAct) [PMID 17274640]; EIF4A3 (BioGRID) [PMID 30344098]; EIF6 (BioGRID) [PMID 30344098]; ELAVL1 (BioGRID) [PMID 19322201]; ELP4 (BioGRID) [PMID 23080069]; EMD (BioGRID) [PMID 30344098]; EMSY (BioGRID) [PMID 30344098]; ENKD1 (IntAct/BioGRID) [PMID 21382349]; ENO2 (BioGRID) [PMID 17683050]; EP300 (BioGRID) [PMID 30110629]; EPB41L1 (IntAct) [PMID 26575790].
PPP1CC interacts with EPB41L2 (BioGRID) [PMID 30344098]; ERBIN (IntAct/BioGRID) [PMID 24366813, 26186194, 27880917, 28330616, 28514442, 30344098 and 1 more]; ERH (BioGRID) [PMID 30344098]; ESR1 (IntAct/BioGRID) [PMID 17274640, 31527615]; ESR2 (BioGRID) [PMID 29509190]; EZH2 (BioGRID) [PMID 27634302, 36517590]; FAM83B (BioGRID) [PMID 30344098]; FAU (BioGRID) [PMID 30344098]; FBXL2 (IntAct) [PMID 21382349]; FBXO6 (BioGRID) [PMID 22268729]; FBXW11 (BioGRID) [PMID 23555304]; FBXW7 (BioGRID) [PMID 36159747]; FHL2 (BioGRID) [PMID 30344098]; FIP1L1 (BioGRID) [PMID 30344098]; FLII (IntAct/BioGRID) [PMID 26496610, 30344098]; FLNA (IntAct/BioGRID) [PMID 26496610]; FOXA1 (BioGRID) [PMID 27926873]; FTL (BioGRID) [PMID 23080069]; FTSJ3 (BioGRID) [PMID 30344098]; FUS (BioGRID) [PMID 29884807]; FXYD6 (BioGRID) [PMID 23080069]; GABARAP (IntAct) [PMID 20562859]; GABARAPL2 (IntAct) [PMID 20562859]; GATAD1 (BioGRID) [PMID 30344098]; GBP1 (BioGRID) [PMID 22863883].
PPP1CC interacts with GLB1L (IntAct/BioGRID) [PMID 21382349]; GNB1 (BioGRID) [PMID 28615442, 30344098]; GNB2 (BioGRID) [PMID 30344098]; GNL3 (BioGRID) [PMID 30344098]; GOLGA7 (BioGRID) [PMID 23080069]; GRB2 (IntAct/BioGRID) [PMID 21706016]; GRB7 (BioGRID) [PMID 34718347]; GRWD1 (BioGRID) [PMID 29991511]; GRXCR1 (BioGRID) [PMID 33961781]; GSK3A (IntAct/BioGRID) [PMID 27880917]; GSK3B (IntAct/BioGRID) [PMID 12761178, 27880917]; GSN (BioGRID) [PMID 30344098]; GSTM5 (IntAct/BioGRID) [PMID 21382349]; GSTZ1 (IntAct/BioGRID) [PMID 21382349]; GTSE1 (BioGRID) [PMID 30344098]; GYS1 (IntAct/BioGRID) [PMID 26186194, 28330616, 28514442]; H1-2 (BioGRID) [PMID 30344098]; H1-5 (BioGRID) [PMID 30344098]; H2AC4 (BioGRID) [PMID 27248496]; H2AC8 (BioGRID) [PMID 27248496]; H2BC3 (BioGRID) [PMID 27248496]; H4C1 (BioGRID) [PMID 30344098, 30804502]; H4C11 (BioGRID) [PMID 30344098, 30804502]; H4C12 (BioGRID) [PMID 30344098, 30804502]; H4C13 (BioGRID) [PMID 30344098, 30804502].
PPP1CC interacts with H4C14 (BioGRID) [PMID 30344098, 30804502]; H4C15 (BioGRID) [PMID 30344098, 30804502]; H4C16 (BioGRID) [PMID 30344098, 30804502]; H4C2 (BioGRID) [PMID 30344098, 30804502]; H4C3 (BioGRID) [PMID 30344098, 30804502]; H4C4 (BioGRID) [PMID 30344098, 30804502]; H4C5 (BioGRID) [PMID 30344098, 30804502]; H4C6 (BioGRID) [PMID 30344098, 30804502]; H4C8 (BioGRID) [PMID 30344098, 30804502]; H4C9 (BioGRID) [PMID 30344098, 30804502]; HCFC1 (HPRD) [PMID 10637318]; HDAC1 (BioGRID) [PMID 12567184, 14670976, 19070599, 30344098]; HDAC10 (BioGRID) [PMID 14670976]; HDAC2 (BioGRID) [PMID 30344098]; HDAC6 (BioGRID) [PMID 14670976]; HDAC8 (BioGRID) [PMID 19070599]; HDLBP (BioGRID) [PMID 36244648]; HMGN1 (BioGRID) [PMID 23080069]; HNRNPA2B1 (IntAct/BioGRID) [PMID 26496610]; HNRNPC (BioGRID) [PMID 30344098]; HNRNPH1 (BioGRID) [PMID 26760575]; HNRNPH3 (IntAct/BioGRID) [PMID 26496610]; HNRNPL (BioGRID) [PMID 30344098]; HNRNPM (BioGRID) [PMID 30344098]; HNRNPUL1 (BioGRID) [PMID 30344098].
PPP1CC interacts with HP1BP3 (BioGRID) [PMID 30344098]; HSD17B3 (IntAct/BioGRID) [PMID 27880917]; HSPA1L (BioGRID) [PMID 33957083]; HSPA2 (IntAct/BioGRID) [PMID 21382349]; HSPA4 (BioGRID) [PMID 17274640]; HSPA5 (BioGRID) [PMID 17683050]; HSPA8 (IntAct/BioGRID) [PMID 17683050, 21382349]; HTR1A (BioGRID) [PMID 35199941]; HTRA4 (IntAct/BioGRID) [PMID 31470122]; IFIH1 (IntAct) [PMID 33727702]; IFTAP (IntAct/BioGRID) [PMID 21382349]; IGF2BP1 (BioGRID) [PMID 30344098]; IGF2BP3 (BioGRID) [PMID 30344098]; IKBKG (IntAct/BioGRID) [PMID 14743216, 24586659]; IL3RA (BioGRID) [PMID 23080069]; ILF3 (IntAct/BioGRID) [PMID 26496610, 30344098]; INF2 (IntAct/BioGRID) [PMID 26496610]; INSYN1 (IntAct/BioGRID) [PMID 21382349, 23080069]; INTS6 (BioGRID) [PMID 34004147]; IQGAP1 (IntAct/BioGRID) [PMID 26496610]; IRAK1 (BioGRID) [PMID 28512203]; ITPRID2 (BioGRID) [PMID 30344098]; ITSN2 (BioGRID) [PMID 20697350]; JAK2 (IntAct/BioGRID) [PMID 21382349]; JUN (IntAct) [PMID 25609649].
PPP1CC interacts with KAT2B (IntAct) [PMID 21098020]; KAT6A (BioGRID) [PMID 36180891]; KCTD20 (IntAct/BioGRID) [PMID 23080069, 26186194, 28514442, 33961781]; KDM3A (BioGRID) [PMID 30344098]; KDM4D (IntAct/BioGRID) [PMID 21382349]; KDM5A (BioGRID) [PMID 30344098]; KHDRBS1 (BioGRID) [PMID 30344098]; KIAA1191 (BioGRID) [PMID 30344098]; KIAA1217 (BioGRID) [PMID 30344098]; KIAA1671 (BioGRID) [PMID 30344098]; KIF14 (BioGRID) [PMID 30344098, 31586073]; KIF18A (IntAct/BioGRID) [PMID 24366813, 26186194, 28514442, 30344098, 33961781]; KIF20A (BioGRID) [PMID 31586073]; KIF22 (BioGRID) [PMID 30344098]; KIF23 (BioGRID) [PMID 31586073]; KIF26A (BioGRID) [PMID 30344098]; KIFBP (IntAct/BioGRID) [PMID 26186194, 28514442, 30344098, 33961781]; KLHL8 (BioGRID) [PMID 30344098]; KNL1 (IntAct/BioGRID) [PMID 20231380, 26186194, 27880917, 28514442, 30344098, 33961781]; KNSTRN (BioGRID) [PMID 30344098]; KPNA2 (IntAct/BioGRID) [PMID 28330616, 30344098]; KPNA4 (BioGRID) [PMID 30344098]; KPNA6 (BioGRID) [PMID 30344098]; KPNB1 (IntAct/BioGRID) [PMID 28330616, 30344098]; KRCC1 (IntAct/BioGRID) [PMID 21382349].
PPP1CC interacts with KRT18 (BioGRID) [PMID 30344098]; LAMP3 (BioGRID) [PMID 34079125]; LARP1 (BioGRID) [PMID 30344098]; LARP7 (BioGRID) [PMID 29845934]; LATS1 (BioGRID) [PMID 22641346]; LBR (BioGRID) [PMID 17274640]; LENG8 (IntAct/BioGRID) [PMID 26186194, 28514442, 33961781]; LEO1 (BioGRID) [PMID 20305087, 30344098]; LGALS9 (BioGRID) [PMID 31995728]; LIMA1 (IntAct/BioGRID) [PMID 26496610, 30344098]; LIN7C (BioGRID) [PMID 30344098]; LMNA (BioGRID) [PMID 17683050, 25948554]; LMO7 (BioGRID) [PMID 30344098]; LMTK2 (IntAct/BioGRID) [PMID 21382349, 23080069, 24366813, 26186194, 26496610, 28065597 and 4 more]; LRRC1 (IntAct/BioGRID) [PMID 26186194, 27880917, 28514442, 33961781]; LRRFIP2 (BioGRID) [PMID 30344098]; LRRK2 (IntAct) [PMID 23937259]; LUC7L3 (BioGRID) [PMID 30344098]; MAP1LC3A (IntAct) [PMID 20562859]; MAP1LC3B (IntAct/BioGRID) [PMID 20562859, 31006538, 33545068]; MAP3K3 (IntAct) [PMID 14743216]; MAP4K4 (IntAct/BioGRID) [PMID 21382349]; MAP7D1 (BioGRID) [PMID 30344098]; MAP7D3 (BioGRID) [PMID 30344098]; MAPK1 (BioGRID) [PMID 12624094].
PPP1CC interacts with MAPT (IntAct/BioGRID) [PMID 16262633, 35063084]; MARK1 (BioGRID) [PMID 30344098]; MAST3 (BioGRID) [PMID 30344098]; MAX (IntAct/BioGRID) [PMID 17274640]; MDM4 (BioGRID) [PMID 23277204]; MISP (BioGRID) [PMID 30344098]; MKI67 (IntAct/BioGRID) [PMID 24366813, 26186194, 27880917, 28330616, 28514442, 30344098 and 1 more]; MNDA (IntAct/BioGRID) [PMID 25665578]; MPRIP (BioGRID) [PMID 30344098]; MRPS18B (BioGRID) [PMID 30344098]; MTREX (BioGRID) [PMID 30344098]; MTUS1 (BioGRID) [PMID 30344098]; MYBBP1A (IntAct/BioGRID) [PMID 28330616]; MYC (BioGRID) [PMID 29467282, 30415952, 35013218, 36424410]; MYCBP2 (BioGRID) [PMID 30344098]; MYH9 (IntAct/BioGRID) [PMID 26496610, 30344098]; MYL6 (BioGRID) [PMID 30344098]; MYO16 (HPRD) [PMID 11588169]; MYO19 (IntAct/BioGRID) [PMID 26496610]; MYO1B (IntAct/BioGRID) [PMID 26496610, 30344098]; MYO1C (BioGRID) [PMID 30344098]; MYO1E (BioGRID) [PMID 30344098]; MYO5C (BioGRID) [PMID 30344098]; MYO6 (BioGRID) [PMID 30344098]; MYPN (BioGRID) [PMID 30344098].
PPP1CC interacts with NAP1L1 (BioGRID) [PMID 30344098]; NAPEPLD (BioGRID) [PMID 23080069]; NAV1 (BioGRID) [PMID 30344098]; NCL (BioGRID) [PMID 30344098]; NCOA5 (IntAct/BioGRID) [PMID 26496610, 30344098]; NCOR1 (BioGRID) [PMID 12410313]; NDC80 (IntAct/BioGRID) [PMID 26186194, 28514442, 33961781]; NEFL (BioGRID) [PMID 17683050]; NEK2 (IntAct/BioGRID) [PMID 21382349, 23080069, 24116158, 24902662]; NEK4 (IntAct/BioGRID) [PMID 25798074]; NFX1 (BioGRID) [PMID 31059266]; NHP2 (BioGRID) [PMID 30344098]; NIFK (BioGRID) [PMID 34079125]; NIP7 (BioGRID) [PMID 30344098]; NKRF (BioGRID) [PMID 30344098]; NLRP7 (BioGRID) [PMID 33838681]; NMRAL1 (BioGRID) [PMID 31796584]; NMT2 (BioGRID) [PMID 21382349]; NONO (BioGRID) [PMID 21566083]; NOP10 (BioGRID) [PMID 30344098]; NOP2 (BioGRID) [PMID 30344098]; NPHP4 (BioGRID) [PMID 30344098]; NPM1 (BioGRID) [PMID 23402259, 35271311]; NRBP1 (IntAct/BioGRID) [PMID 21382349]; NSFL1C (BioGRID) [PMID 30344098].
PPP1CC interacts with NSL1 (BioGRID) [PMID 30344098]; NUAK1 (BioGRID) [PMID 23080069]; NUF2 (IntAct/BioGRID) [PMID 26186194, 28514442, 33961781]; NUMA1 (BioGRID) [PMID 30344098]; NUP153 (IntAct/BioGRID) [PMID 26186194, 28514442, 30344098, 33961781]; NUP35 (BioGRID) [PMID 32344865]; NUP50 (IntAct/BioGRID) [PMID 24366813, 28330616, 30344098]; NUPR1 (BioGRID) [PMID 32780723]; OGT (IntAct) [PMID 27505673]; OSBPL3 (BioGRID) [PMID 30344098]; P2RY6 (IntAct/BioGRID) [PMID 30833792]; PABPC1 (BioGRID) [PMID 30344098]; PABPC4 (IntAct/BioGRID) [PMID 28330616, 30344098]; PAF1 (BioGRID) [PMID 30344098]; PAXIP1 (BioGRID) [PMID 22990118]; PCBP1 (BioGRID) [PMID 27684187]; PCNA (IntAct/BioGRID) [PMID 17274640]; PDCD11 (BioGRID) [PMID 30344098]; PDE6B (BioGRID) [PMID 17683050]; PDRG1 (IntAct/BioGRID) [PMID 24366813, 26186194, 26496610, 28330616, 28514442, 30344098 and 1 more]; PEAK1 (IntAct/BioGRID) [PMID 24366813, 26186194, 27880917, 28330616, 28514442, 30344098 and 1 more]; PFDN2 (IntAct/BioGRID) [PMID 24366813, 26496610, 28330616, 30344098]; PFDN6 (IntAct/BioGRID) [PMID 24366813, 27880917, 28330616, 30344098]; PGAM5 (BioGRID) [PMID 30344098]; PHACTR3 (IntAct/BioGRID) [PMID 28330616].
PPP1CC interacts with PHACTR4 (IntAct/BioGRID) [PMID 23080069, 26186194, 28514442, 33961781]; PHC1 (BioGRID) [PMID 23080069]; PHF12 (BioGRID) [PMID 30344098]; PIAS1 (BioGRID) [PMID 23080069]; PIH1D1 (IntAct/BioGRID) [PMID 24366813, 26186194, 26496610, 28514442, 30344098, 33961781]; PITX1 (BioGRID) [PMID 30344098]; PKP3 (BioGRID) [PMID 30344098]; PLCL2 (IntAct/BioGRID) [PMID 26186194, 27880917, 28514442, 33961781]; PLEC (BioGRID) [PMID 30344098]; PLEKHA4 (BioGRID) [PMID 31091453]; PLK1 (BioGRID) [PMID 18477460]; PMF1 (IntAct/BioGRID) [PMID 26186194, 28514442, 30344098, 33961781]; PNMA3 (IntAct/BioGRID) [PMID 26496610]; PNN (BioGRID) [PMID 30344098]; POLR1F (IntAct/BioGRID) [PMID 21382349]; POLR2A (BIND/BioGRID) [PMID 12036313, 30344098]; POLR2B (BioGRID) [PMID 30344098]; POLR2C (BioGRID) [PMID 30344098]; POLR2E (IntAct/BioGRID) [PMID 24366813, 27880917, 28330616, 30344098]; POLR3A (IntAct/BioGRID) [PMID 26186194, 28514442, 33961781]; POLR3B (IntAct/BioGRID) [PMID 26186194, 28514442, 33961781]; POLR3E (IntAct/BioGRID) [PMID 26186194, 28514442, 33961781]; PPHLN1 (IntAct/BioGRID) [PMID 26496610, 30344098]; PPP1CA (IntAct/BioGRID/HPRD) [PMID 17274640, 24366813, 25785436, 26186194, 26344197, 26496610 and 6 more]; PPP1CB (IntAct/BioGRID/HPRD) [PMID 17274640, 24366813, 26344197, 28514442, 30344098, 33961781 and 1 more].
PPP1CC interacts with PPP1R10 (IntAct/BioGRID) [PMID 20516061, 24366813, 26186194, 26496610, 27880917, 28330616 and 3 more]; PPP1R11 (IntAct/BioGRID) [PMID 24366813, 26186194, 27880917, 28330616, 28514442, 30344098 and 3 more]; PPP1R12A (BioGRID) [PMID 18477460, 30344098, 35831314]; PPP1R12B (BioGRID) [PMID 30344098, 33961781]; PPP1R12C (BioGRID) [PMID 30344098]; PPP1R13B (IntAct/BioGRID) [PMID 21382349, 21998301, 23080069, 24366813, 26186194, 27880917 and 3 more]; PPP1R13L (IntAct/BioGRID) [PMID 21998301, 24366813, 26186194, 27880917, 28514442, 33961781]; PPP1R14B (IntAct/BioGRID) [PMID 17022978, 36484700]; PPP1R14D (BioGRID) [PMID 28330616]; PPP1R15A (BioGRID) [PMID 12016208, 14670976]; PPP1R15B (IntAct/BioGRID) [PMID 21382349, 23080069, 26186194, 26307080, 28330616, 28514442 and 2 more]; PPP1R16A (IntAct/BioGRID) [PMID 23080069, 32296183]; PPP1R16B (IntAct/BioGRID) [PMID 28514442, 33961781]; PPP1R18 (IntAct/BioGRID) [PMID 21382349, 23080069, 24366813, 26186194, 27880917, 28514442 and 2 more]; PPP1R1B (BioGRID) [PMID 17683050]; PPP1R2 (IntAct/DIP/BioGRID/HPRD) [PMID 8119416, 10807923, 12761178, 21382349, 24366813, 26186194 and 6 more]; PPP1R2B (IntAct/BioGRID) [PMID 21516116, 32296183]; PPP1R2C (IntAct/BioGRID) [PMID 32296183]; PPP1R35 (IntAct/BioGRID) [PMID 21382349]; PPP1R3A (BioGRID) [PMID 15016827]; PPP1R3B (IntAct/BioGRID) [PMID 26186194, 28514442, 32296183, 33961781]; PPP1R3C (IntAct/BioGRID) [PMID 23080069, 28330616, 32296183]; PPP1R3D (IntAct/BioGRID/HPRD) [PMID 9414128, 26186194, 28330616]; PPP1R3F (IntAct/BioGRID) [PMID 26186194, 28514442, 33961781]; PPP1R7 (IntAct/BioGRID) [PMID 23414517, 24366813, 26186194, 26344197, 27173435, 27880917 and 5 more].
PPP1CC interacts with PPP1R8 (IntAct/BioGRID/HPRD) [PMID 7499293, 11104670, 20516061, 21382349, 22939629, 23080069 and 10 more]; PPP1R9A (IntAct/BioGRID) [PMID 15016827, 24366813, 26186194, 27880917, 28330616, 28514442 and 2 more]; PPP1R9B (IntAct/BioGRID) [PMID 10194355, 10391935, 15016827, 23080069, 24366813, 25785436 and 9 more]; PPP2R5C (IntAct/DIP/BioGRID) [PMID 25487150]; PPP3CB (IntAct) [PMID 24366813]; PQBP1 (IntAct/BioGRID) [PMID 27880917, 30344098]; PRAG1 (BioGRID) [PMID 30344098]; PRC1 (BioGRID) [PMID 31586073]; PRKCZ (BioGRID) [PMID 29491746]; PRKN (BioGRID) [PMID 35256949]; PRMT1 (BioGRID) [PMID 34728620]; PRP4K (BioGRID) [PMID 30344098]; PRPF40A (BioGRID) [PMID 30344098]; PRPF8 (BioGRID) [PMID 30344098]; PRR12 (BioGRID) [PMID 30344098]; PRR16 (BioGRID) [PMID 23080069]; PSME1 (IntAct/BioGRID) [PMID 27880917]; PSPC1 (BioGRID) [PMID 35271311]; PWP1 (BioGRID) [PMID 30344098]; PYCR3 (BioGRID) [PMID 30344098]; RAB11FIP1 (BioGRID) [PMID 35831314]; RAC1 (BioGRID) [PMID 31871319]; RACK1 (BioGRID) [PMID 30344098]; RAD18 (BioGRID) [PMID 27377895]; RAE1 (BioGRID) [PMID 30344098].
PPP1CC interacts with RAF1 (BioGRID/HPRD) [PMID 12374792, 36244648]; RAI14 (IntAct/BioGRID) [PMID 26496610, 30344098]; RANBP9 (IntAct/BioGRID) [PMID 21382349, 23080069, 35833506]; RAPH1 (BioGRID) [PMID 30344098]; RARA (BioGRID) [PMID 23402259, 35271311]; RASSF7 (IntAct/BioGRID) [PMID 24366813, 26186194, 28330616, 28514442, 33961781]; RASSF8 (IntAct/BioGRID) [PMID 24366813, 26186194, 28514442, 33961781]; RASSF9 (IntAct/BioGRID) [PMID 24366813]; RB1 (HPRD) [PMID 17274640]; RBBP7 (BioGRID) [PMID 30344098]; RBM12B (IntAct/BioGRID) [PMID 26496610]; RBM14 (BioGRID) [PMID 30344098]; RBM15 (BioGRID) [PMID 30344098]; RBM17 (BioGRID) [PMID 30344098]; RBM28 (BioGRID) [PMID 30344098]; RBM34 (BioGRID) [PMID 30344098]; RBMX (IntAct/BioGRID) [PMID 26496610]; RBMXL1 (IntAct/BioGRID) [PMID 26496610]; RC3H2 (BioGRID) [PMID 30209976]; RECQL4 (BioGRID) [PMID 29229926]; REPIN1 (BioGRID) [PMID 22863883]; RHOA (BioGRID) [PMID 31871319]; RHOG (BioGRID) [PMID 31871319]; RHOQ (BioGRID) [PMID 31871319]; RIF1 (IntAct/BioGRID) [PMID 21382349, 23080069, 24366813, 26186194, 26496610, 27880917 and 4 more].
PPP1CC interacts with RIGI (BioGRID) [PMID 32513696]; RIOK2 (BioGRID) [PMID 30344098]; RIPK3 (IntAct) [PMID 14743216]; RNF169 (BioGRID) [PMID 30344098]; RNF19B (IntAct/BioGRID) [PMID 21382349]; RNPS1 (BioGRID) [PMID 30344098]; RORC (IntAct/BioGRID) [PMID 23555304]; RPA1 (BioGRID) [PMID 24332808]; RPA2 (BioGRID) [PMID 24332808]; RPA3 (BioGRID) [PMID 24332808]; RPAP2 (IntAct/BioGRID) [PMID 26186194, 28514442, 33961781]; RPAP3 (IntAct/BioGRID) [PMID 24366813, 26186194, 28330616, 28514442, 28561026, 30344098 and 1 more]; RPGRIP1L (BioGRID) [PMID 30344098]; RPL10 (IntAct/BioGRID) [PMID 26496610]; RPL10A (IntAct/BioGRID) [PMID 28330616, 30344098]; RPL11 (BioGRID) [PMID 30344098]; RPL12 (BioGRID) [PMID 30344098]; RPL13 (IntAct/BioGRID) [PMID 27880917, 30344098]; RPL13A (IntAct/BioGRID) [PMID 28330616, 30344098]; RPL14 (IntAct/BioGRID) [PMID 28330616, 30344098]; RPL15 (BioGRID) [PMID 30344098]; RPL17 (BioGRID) [PMID 30344098]; RPL18 (BioGRID) [PMID 30344098]; RPL18A (IntAct/BioGRID) [PMID 28330616, 30344098]; RPL19 (BioGRID) [PMID 30344098].
PPP1CC interacts with RPL21 (BioGRID) [PMID 30344098]; RPL22 (BioGRID) [PMID 30344098]; RPL23 (BioGRID) [PMID 30344098]; RPL23A (BioGRID) [PMID 30344098]; RPL24 (BioGRID) [PMID 30344098]; RPL26 (BioGRID) [PMID 30344098]; RPL27 (IntAct/BioGRID) [PMID 20926688, 28330616, 30344098]; RPL27A (BioGRID) [PMID 30344098]; RPL28 (IntAct/BioGRID) [PMID 28330616, 30344098]; RPL29 (BioGRID) [PMID 30344098]; RPL3 (IntAct/BioGRID) [PMID 28330616, 30344098]; RPL30 (IntAct/BioGRID) [PMID 28330616, 30344098]; RPL31 (BioGRID) [PMID 30344098]; RPL32 (BioGRID) [PMID 30344098]; RPL34 (BioGRID) [PMID 30344098]; RPL35 (BioGRID) [PMID 30344098]; RPL36 (BioGRID) [PMID 30344098]; RPL37A (BioGRID) [PMID 30344098]; RPL38 (BioGRID) [PMID 30344098]; RPL4 (IntAct/BioGRID) [PMID 28330616, 30344098]; RPL5 (IntAct/BioGRID) [PMID 28330616, 30344098]; RPL6 (BioGRID) [PMID 30344098]; RPL7 (BioGRID) [PMID 23080069, 30344098]; RPL7A (BioGRID) [PMID 30344098]; RPL8 (IntAct/BioGRID) [PMID 28330616, 30344098].
PPP1CC interacts with RPL9 (BioGRID) [PMID 30344098]; RPL9P7 (BioGRID) [PMID 30344098]; RPL9P8 (BioGRID) [PMID 30344098]; RPLP1 (BioGRID) [PMID 30344098]; RPLP2 (IntAct/BioGRID) [PMID 28330616, 30344098]; RPRD1B (BioGRID) [PMID 30344098]; RPRD2 (BioGRID) [PMID 23080069, 30344098]; RPS10 (BioGRID) [PMID 30344098]; RPS11 (IntAct/BioGRID) [PMID 28330616, 30344098]; RPS12 (BioGRID) [PMID 30344098]; RPS13 (IntAct/BioGRID) [PMID 28330616, 30344098]; RPS14 (BioGRID) [PMID 30344098]; RPS15 (BioGRID) [PMID 30344098]; RPS15A (BioGRID) [PMID 30344098]; RPS17 (BioGRID) [PMID 30344098]; RPS18 (BioGRID) [PMID 30344098]; RPS19 (BioGRID) [PMID 30344098]; RPS2 (BioGRID) [PMID 30344098]; RPS20 (BioGRID) [PMID 30344098]; RPS21 (BioGRID) [PMID 30344098]; RPS23 (BioGRID) [PMID 30344098]; RPS24 (BioGRID) [PMID 30344098, 34079125]; RPS25 (BioGRID) [PMID 30344098]; RPS26 (IntAct/BioGRID) [PMID 28330616, 30344098]; RPS27A (BioGRID) [PMID 30344098].
PPP1CC interacts with RPS28 (BioGRID) [PMID 30344098]; RPS29 (BioGRID) [PMID 30344098]; RPS3 (BioGRID) [PMID 30344098]; RPS3A (BioGRID) [PMID 30344098]; RPS4X (BioGRID) [PMID 30344098]; RPS5 (BioGRID) [PMID 30344098]; RPS6 (BioGRID) [PMID 30344098]; RPS7 (BioGRID) [PMID 30344098]; RPS8 (BioGRID) [PMID 30344098]; RPS9 (BioGRID) [PMID 30344098]; RPSA (BioGRID) [PMID 30344098]; RRM1 (IntAct/BioGRID) [PMID 21382349]; RRP15 (BioGRID) [PMID 30344098]; RRP1B (IntAct/BioGRID) [PMID 20926688, 23080069, 24366813, 26186194, 27880917, 28330616 and 3 more]; RRS1 (BioGRID) [PMID 30344098]; RSL1D1 (BioGRID) [PMID 30344098]; RUSC2 (BioGRID) [PMID 30344098]; RUVBL1 (BioGRID) [PMID 30344098]; RUVBL2 (IntAct/BioGRID) [PMID 24366813, 28330616, 30344098]; RYR2 (BioGRID) [PMID 10830164]; SAFB2 (IntAct/BioGRID) [PMID 26496610]; SAP18 (BioGRID) [PMID 30344098]; SAXO4 (IntAct/BioGRID) [PMID 21382349, 32296183]; SCRIB (IntAct/BioGRID) [PMID 24366813, 26186194, 26617989, 27880917, 28514442, 30344098 and 1 more]; SDR39U1 (IntAct/BioGRID) [PMID 21382349].
PPP1CC interacts with SECISBP2L (BioGRID) [PMID 30344098]; SF3B5 (BioGRID) [PMID 30344098]; SFRP1 (BioGRID) [PMID 17123353, 21382349]; SFRP2 (BioGRID) [PMID 17123353]; SFRP5 (BioGRID) [PMID 17123353]; SGCE (IntAct/BioGRID) [PMID 21382349]; SH2D4A (IntAct/BioGRID) [PMID 28514442]; SH3RF2 (IntAct/BioGRID) [PMID 21382349, 23080069]; SHANK3 (BioGRID) [PMID 23080069]; SHOC2 (IntAct/BioGRID) [PMID 24366813, 26186194, 27880917, 28514442, 33961781]; SIAH2 (BioGRID) [PMID 17683050]; SIK2 (BioGRID) [PMID 33947818]; SIN3B (IntAct/BioGRID) [PMID 21382349, 30344098]; SIRT7 (BioGRID) [PMID 22586326]; SKIC8 (BioGRID) [PMID 30344098]; SKP1 (IntAct/BioGRID) [PMID 17274640]; SLC16A11 (IntAct) [PMID 28666119]; SMARCB1 (BioGRID/HPRD) [PMID 12016208]; SMG6 (IntAct/BioGRID) [PMID 21382349]; SNCAIP (IntAct/BioGRID) [PMID 24902662, 26186194, 28514442, 33961781]; SNRNP40 (BioGRID) [PMID 37689310]; SNRNP70 (BioGRID) [PMID 29802200]; SNRPA (BioGRID) [PMID 30344098]; SNRPD2 (BioGRID) [PMID 22863883]; SNW1 (BioGRID) [PMID 30344098].
PPP1CC interacts with SON (BioGRID) [PMID 30344098]; SORBS2 (BioGRID) [PMID 30344098]; SP3 (BioGRID) [PMID 23401853]; SPAG1 (BioGRID) [PMID 30344098]; SPAG5 (BioGRID) [PMID 30344098]; SPATC1L (IntAct/BioGRID) [PMID 21382349]; SPECC1 (BioGRID) [PMID 30344098]; SPECC1L (BioGRID) [PMID 30344098]; SPOCD1 (IntAct/BioGRID) [PMID 21382349]; SPTBN1 (BioGRID) [PMID 30344098]; SRRM1 (BioGRID) [PMID 30344098]; SRRM2 (BioGRID) [PMID 30344098]; SRRT (BioGRID) [PMID 30344098]; SRSF1 (BioGRID) [PMID 30344098]; SRSF10 (BioGRID) [PMID 30344098]; SRSF2 (BioGRID) [PMID 30344098]; SRSF3 (BioGRID) [PMID 30344098]; SRSF4 (BioGRID) [PMID 30344098]; SRSF5 (BioGRID) [PMID 30344098]; SRSF6 (BioGRID) [PMID 30344098]; SRSF7 (BioGRID) [PMID 30344098]; SSRP1 (BioGRID) [PMID 35271311]; ST20-AS1 (IntAct) [PMID 28330616]; STAM (BioGRID) [PMID 23080069]; STARD9 (IntAct/BioGRID) [PMID 21382349, 30344098].
PPP1CC interacts with STAU1 (BioGRID) [PMID 23080069, 36232890]; STIP1 (BioGRID) [PMID 33239621]; SUMO2 (BioGRID) [PMID 32786267]; SUPT16H (BioGRID) [PMID 30344098]; SUPT6H (BioGRID) [PMID 30344098]; SUZ12 (BioGRID) [PMID 27634302]; SVIL (IntAct/BioGRID) [PMID 26496610, 30344098]; SYNPO (IntAct/BioGRID) [PMID 26496610, 30344098]; TACC2 (BioGRID) [PMID 23080069]; TANC2 (IntAct/BioGRID) [PMID 26186194, 28514442, 30344098, 33961781]; TASP1 (BioGRID) [PMID 30344098]; TAX1BP3 (BioGRID) [PMID 33961781]; TBC1D19 (IntAct/BioGRID) [PMID 21382349]; TEFM (BioGRID) [PMID 23080069]; TEX36 (IntAct/BioGRID) [PMID 21382349]; THRAP3 (BioGRID) [PMID 30344098]; TLX1 (BioGRID) [PMID 9009195, 19250647]; TLX3 (BioGRID) [PMID 19250647]; TMEM120A (IntAct/BioGRID) [PMID 21382349]; TMEM131 (BioGRID) [PMID 30344098]; TMOD3 (BioGRID) [PMID 30344098]; TMPO (BioGRID) [PMID 30344098]; TNIP2 (BioGRID) [PMID 27609421]; TNS1 (IntAct/BioGRID) [PMID 21382349]; TOP1 (BioGRID) [PMID 35271311].
PPP1CC interacts with TOPBP1 (IntAct/BioGRID) [PMID 21382349]; TOR1AIP1 (IntAct/BioGRID) [PMID 23080069, 24116158, 30344098]; TOX4 (IntAct/BioGRID) [PMID 20516061, 24366813, 28330616, 30344098]; TP53 (IntAct/BioGRID/HPRD) [PMID 17274640]; TP53BP2 (IntAct/BioGRID/HPRD) [PMID 8549741, 18448430, 21382349, 21988832, 21998301, 23080069 and 8 more]; TPM3 (IntAct/BioGRID) [PMID 26496610]; TPM4 (IntAct/BioGRID) [PMID 26496610]; TPRN (IntAct/BioGRID) [PMID 21382349, 23080069, 24366813, 26186194, 27880917, 28514442 and 3 more]; TPX2 (BioGRID) [PMID 30344098]; TRA2A (IntAct/BioGRID) [PMID 21382349, 30344098]; TRA2B (BioGRID) [PMID 30344098]; TRAF3 (BioGRID) [PMID 24586659]; TRAF6 (BioGRID) [PMID 24586659]; TRIM25 (IntAct/BioGRID) [PMID 22810585, 29117863]; TRIM27 (BioGRID) [PMID 30344098]; TRIM28 (BioGRID) [PMID 20424263, 29955894]; TRIM31 (BioGRID) [PMID 34650049]; TRIM37 (BioGRID) [PMID 33194618]; TRIM67 (BioGRID) [PMID 36215168]; TRIOBP (BioGRID) [PMID 30344098]; TTC13 (BioGRID) [PMID 30344098]; TTC17 (BioGRID) [PMID 30344098]; TUBB (IntAct/BioGRID) [PMID 21382349]; UACA (BioGRID) [PMID 30344098]; UBE2O (BioGRID) [PMID 36273042].
PPP1CC interacts with UBR5 (BioGRID) [PMID 32867711]; UBXN2A (BioGRID) [PMID 30344098]; UBXN2B (BioGRID) [PMID 26389662, 30344098, 33961781]; UFL1 (BioGRID) [PMID 32807901]; UIMC1 (BioGRID) [PMID 30344098]; UPF1 (BioGRID) [PMID 30344098]; URI1 (IntAct/BioGRID) [PMID 21397856, 24366813, 26186194, 26496610, 27505673, 28330616 and 4 more]; USF1 (IntAct) [PMID 19303849]; USP11 (BioGRID) [PMID 36490346]; USP14 (BioGRID) [PMID 30425250]; USP7 (BioGRID) [PMID 30344098]; UXT (IntAct/BioGRID) [PMID 26186194, 27880917, 28330616, 28514442, 33961781]; VCAM1 (IntAct) [PMID 22623428]; VCP (BioGRID) [PMID 17683050, 29599191, 30344098, 34824462]; VDR (BioGRID) [PMID 12036952, 20733005]; VIM (BioGRID) [PMID 30344098]; VIRMA (BioGRID) [PMID 30344098]; VMP1 (IntAct/BioGRID) [PMID 30833792]; VSTM4 (IntAct/BioGRID) [PMID 21382349]; WBP11 (IntAct/BioGRID/HPRD) [PMID 14640981, 23080069, 26186194, 27880917, 28514442, 30344098 and 1 more]; WDR37 (BioGRID) [PMID 30344098]; WDR82 (IntAct/BioGRID) [PMID 20516061, 24366813, 27880917, 28330616, 30344098]; WTAP (BioGRID) [PMID 30344098]; XRCC6 (BioGRID) [PMID 30585729]; YAP1 (BioGRID) [PMID 27684187, 30472188].
PPP1CC interacts with YBX1 (BioGRID) [PMID 30344098]; YLPM1 (IntAct/BioGRID) [PMID 21382349, 23080069, 24366813, 26186194, 26496610, 27880917 and 3 more]; YWHAB (IntAct/BioGRID) [PMID 28330616]; YWHAQ (IntAct) [PMID 27913189]; YWHAZ (HPRD) [PMID 15028637]; ZBTB10 (BioGRID) [PMID 30629181]; ZC3H13 (BioGRID) [PMID 30344098]; ZC3H18 (BioGRID) [PMID 29298432, 30344098]; ZC3H4 (BioGRID) [PMID 30344098]; ZC3HAV1 (BioGRID) [PMID 30344098]; ZDBF2 (BioGRID) [PMID 23080069]; ZDHHC5 (IntAct) [PMID 31402609]; ZFC3H1 (BioGRID) [PMID 30344098]; ZFYVE16 (IntAct/BioGRID) [PMID 26186194, 27880917, 28514442, 33961781]; ZFYVE9 (IntAct/BioGRID/HPRD) [PMID 15231748, 24366813, 25416956, 26186194, 27880917, 28514442 and 1 more]; ZNF24 (IntAct/BioGRID) [PMID 21382349]; ZNF318 (BioGRID) [PMID 23080069, 30344098]; ZNF326 (IntAct/BioGRID) [PMID 26496610, 30344098]; ZNF629 (IntAct/BioGRID) [PMID 32296183]; ZNF638 (IntAct/BioGRID) [PMID 26496610, 30344098]; ZNF667 (BioGRID) [PMID 23080069]; ZRANB1 (BioGRID) [PMID 35944360]; ZWINT (IntAct/BioGRID) [PMID 28514442, 30344098, 33961781].